BCL7A
Homo sapiens, miEAA, NPInter mature

microRNAs (59):
hsa-miR-1-3p, hsa-miR-1202, hsa-miR-124-3p, hsa-miR-1252-5p, hsa-miR-143-3p, hsa-miR-1470, hsa-miR-148a-3p, hsa-miR-148b-3p, hsa-miR-152-3p, hsa-miR-15a-3p, hsa-miR-15b-3p, hsa-miR-16-1-3p, hsa-miR-1825, hsa-miR-193a-3p, hsa-miR-195-3p, hsa-miR-199a-3p, hsa-miR-199b-3p, hsa-miR-19a-3p, hsa-miR-19b-1-5p, hsa-miR-19b-2-5p, hsa-miR-206, hsa-miR-21-3p, hsa-miR-2114-3p, hsa-miR-219a-2-3p, hsa-miR-22-3p,
hsa-miR-27a-3p, hsa-miR-27b-3p, hsa-miR-302a-3p, hsa-miR-302b-3p, hsa-miR-302c-3p, hsa-miR-302d-3p, hsa-miR-302e, hsa-miR-3065-3p, hsa-miR-3125, hsa-miR-3174, hsa-miR-372-3p, hsa-miR-373-3p, hsa-miR-376c-3p, hsa-miR-424-3p, hsa-miR-4251, hsa-miR-4258, hsa-miR-4277, hsa-miR-497-3p, hsa-miR-506-3p, hsa-miR-508-3p, hsa-miR-519a-3p, hsa-miR-519c-3p, hsa-miR-520a-3p, hsa-miR-520b-3p, hsa-miR-520c-3p,
hsa-miR-520d-3p, hsa-miR-520e-3p, hsa-miR-590-3p, hsa-miR-613, hsa-miR-625-3p, hsa-miR-648, hsa-miR-657, hsa-miR-6838-5p, hsa-miR-922
